# Horsepox virus HSPV029 (kelch-like protein; Provisional)

Organism: Homo sapiens
Source: Enrichr library Virus-Host PPI P-HIPSTer 2020
Set type: human proteins that interact, or are predicted to interact, with a virus or viral protein
Resource: http://phipster.org/

Genes (216):
ITGA4, KCTD2, SUMO2, HSPA4, KLHL35, KLHL5, PFAS, RHOBTB1, KLHL7, STAT1, KLHL25, BTBD17, KLHL34, KEAP1, KLHL13, SQSTM1, SRPK2, KCTD17, KLHL17, BTBD6, BTBD18, KLHL12, GRB2, ZBTB10, KBTBD8,
ZBTB35, ATRNL1, APP, KLHDC1, KLHL1, ZBTB40, KLHL8, ZBTB8B, KBTBD7, KLHDC10, KBTBD13, ZBTB9, ZBTB7B, TARS1, AHCY, BACH2, FBXO6, ZBTB22, KCTD21, EGFR, KLHL27, KCTD8, HCFC2, KLHL3, NEDD8,
KLHDC8B, CUL1, YWHAZ, SRC, MKLN1, KCTD13, PRKAA1, ZBTB33, KLHL38, MSN, KLHL15, BTBD3, ZBTB4, YWHAB, BTBD19, KLHL40, ZBTB5, KLHL21, KCTD6, ZBTB12, YWHAG, SHKBP1, PATZ1, KBTBD6, GMCL2,
CACUL1, B2M, NACC2, ZBTB25, ZBTB34, LZTR1, HIC1, KLHDC8A, SOCS2, DIAPH1, ABTB3, KCTD10, UBB, BTBD7, KLHL23, KLHL36, ZBTB49, VHL, BRCA1, HSPA8, SPOP, KLHL4, ZBTB18, EP300, KLHL41,
NACC1, ZBTB42, RCBTB1, KLHL2, YWHAH, HCFC1, BTBD1, GAN, KLHL24, RABEPK, FN1, ZBTB8A, MEGF8, EZR, SFN, ZBTB6, ARRB2, TNFAIP1, KLHL18, CD8A, ZBTB26, PSMD4, HSPA5, ARHGEF4, ZBTB44,
KLHL29, RCBTB2, ZBTB11, IBTK, KLHL42, BTBD2, ZBTB2, KCTD3, RHOBTB2, KLHL11, ZBTB7C, KLHL10, KLHL22, ZBTB24, KLHL20, KBTBD12, KLHL9, TRAF5, YWHAE, BCL6, ZBTB46, CCIN, KLHL26, ZBTB32, KLHL30,
ISG15, SPOPL, RAD23B, KLHDC3, UBC, BACH1, SLX4, ASB9, ZBTB43, ZBTB7A, KLHDC2, ZBTB39, KLHL33, VARS1, ENC1, BAG3, ZBTB20, KLHL31, KCTD14, BCL6B, ZBTB3, KCNRG, ZBTB16, ZBTB1, MYNN,
VHLL, LGALS3BP, ZBTB47, CTNNB1, FASLG, STAT3, KLHDC4, BTBD8, ZBTB17, PIK3R1, ABTB1, KBTBD2, BTBD16, YWHAQ, KLHL32, HIC2, IVNS1ABP, CSNK2A1, KCNG2, ZBTB37, SANBR, KLHL14, FBXO11, BTBD9, UBD,
ZBTB21, KCTD4, SKP1, SUMO1, SKP2, ZBTB38, FBXO42, ZBTB14, GZF1, ZBTB45, KLHL6, KBTBD3, ZBTB48, DTX3, KCTD5, KBTBD11
